Relations of Homo sapiens MXRA5 in curated interaction databases, through Pathway Commons

MXRA5 interacts with CALR (IntAct/BioGRID) [PMID 30021884]; EIF1B (IntAct) [PMID 17353931]; GAN (BioGRID) [PMID 26460568]; HMGN2 (IntAct/BioGRID) [PMID 30021884]; NR3C1 (BioGRID) [PMID 31182584]; PLEC (IntAct/BioGRID) [PMID 30021884]; PRKAA2 (BioGRID) [PMID 31900314]; RNF123 (BioGRID) [PMID 29676528]; SDHA (IntAct/BioGRID) [PMID 30021884]; VIRMA (BioGRID) [PMID 29507755].